Organism: Caenorhabditis elegans
Source: WormEnrichr library GO Molecular Function 2018
Set type: genes annotated to a Gene Ontology molecular function

Genes (9):
C14B9.2, ero-1, F35G2.1, F47B7.2, M04D5.1, pdi-1, pdi-2, pdi-3, T10H10.2

Set: intramolecular oxidoreductase activity, transposing S-S bonds (GO:0016864)
